TG(18:1(11Z)/15:0/20:4(8Z,11Z,14Z,17Z))
Homo sapiens, Harmonizome dataset HMDB Metabolites of Enzymes

Link: http://www.hmdb.ca/metabolites/HMDB49109
Set type: metabolite
Association: protein-metabolite associations by manual literature curation
Measurement: association by literature curation

Genes (34):
- APOA1 (apolipoprotein A1)
- APOA4 (apolipoprotein A4)
- APOA5 (apolipoprotein A5)
- APOB (apolipoprotein B)
- APOC3 (apolipoprotein C3)
- APOE (apolipoprotein E)
- CD36 (CD36 molecule (CD36 blood group))
- CEL (carboxyl ester lipase)
- CES1 (carboxylesterase 1)
- CETP (cholesteryl ester transfer protein)
- CPT1A (carnitine palmitoyltransferase 1A)
- CPT1B (carnitine palmitoyltransferase 1B)
- CPT2 (carnitine palmitoyltransferase 2)
- DGAT1 (diacylglycerol O-acyltransferase 1)
- DGAT2 (diacylglycerol O-acyltransferase 2)
- LIPA (lipase A, lysosomal acid type)
- LIPC (lipase C, hepatic type)
- LIPE (lipase E, hormone sensitive type)
- LIPF (lipase F, gastric type)
- LIPG (lipase G, endothelial type)
- LPL (lipoprotein lipase)
- MGLL (monoglyceride lipase)
- MOGAT1 (monoacylglycerol O-acyltransferase 1)
- MOGAT2 (monoacylglycerol O-acyltransferase 2)
- MOGAT3 (monoacylglycerol O-acyltransferase 3)
- MTTP (microsomal triglyceride transfer protein)
- P4HB (prolyl 4-hydroxylase subunit beta)
- PLB1 (phospholipase B1)
- PNLIP (pancreatic lipase)
- PNLIPRP1 (pancreatic lipase related protein 1)
- PNLIPRP2 (pancreatic lipase related protein 2 (gene/pseudogene))
- PNPLA3 (patatin like domain 3, 1-acylglycerol-3-phosphate O-acyltransferase)
- PNPLA4 (patatin like domain 4, phospholipase and triacylglycerol lipase)
- SLC27A1 (solute carrier family 27 member 1)
